Guide to Pharmacology Chemical Ligands of Receptors
Organism: Homo sapiens
Source: Harmonizome
Chemical ligand-receptor interactions curated by experts

## procaine
A benzoate ester, formally the result of esterification of 4-aminobenzoic acid with 2-diethylaminoethanol but formed experimentally by reaction of ethyl 4-aminobenzoate with 2-diethylaminoethanol. (Chemical Entities of Biological Interest Ontology, CHEBI_8430)
Genes: RYR1, RYR2

## compound 4 [PMID:22984835]
Genes: P2RY12

## Teijin-lead_cmp_5
Genes: CCR2

## brilliant blue G
Genes: P2RX7

## MRS3558
Genes: ADORA1, ADORA2A, ADORA2B, ADORA3

## calcitriol-26 23-lactone
A steroid lactone that has formula C27H40O5. (Chemical Entities of Biological Interest Ontology, CHEBI_47837)
Genes: VDR

## compound 58 [PMID:21273063]
Genes: GPR119

## docetaxel
Genes: TUBB

## compound 17 [PMID:17125263]
Genes: MCHR1

## econazole
A racemate composed of equimolar amounts of (R)- and (S)-econazole. Used (as its nitrate salt) to treat skin infections such as athlete's foot, jock itch, ringworm and other fungal skin infections. (Chemical Entities of Biological Interest Ontology, CHEBI_4754)
Genes: TRPM2, TRPV5

## carboxyatractyloside
Genes: SLC25A4

## H3 relaxin/INSL5 chimera
Genes: RXFP3

## 8-deoxy-neodysiherbaine
Genes: GRIK1

## L-369 020
Genes: OXTR

## pegaptanib
Genes: VEGFA

## labetalol
A secondary amino compound formally derived from ammonia by replacing two of the hydrogens by 2-(3-carbamoyl-4-hydroxyphenyl)-2-hydroxyethyl and 4-phenylbutan-2-yl groups. It is an adrenergic antagonist used to treat high blood pressure. (Chemical Entities of Biological Interest Ontology, CHEBI_6343)
Genes: ADRA1D, ADRB1, ADRB2

## vMIP-II
Genes: CCR1, CCR2, CCR5, CCR8, CXCR4

## fingolimod
Genes: KCNJ5, TRPM7

## apigenin
A trihydroxyflavone that is flavone substituted by hydroxy groups at positions 4', 5 and 7. (Chemical Entities of Biological Interest Ontology, CHEBI_18388)
Genes: CFTR

## SiFA-Asn(AcNH-β-Glc)-Tyr³-octreotate
Genes: SSTR2

## 3-[4-(5-bromothiophen-2-yl)phenyl]-octahydropyrido[2 1-c]morpholin-3-ol
Genes: FDFT1

## pazopanib
Genes: FLT1, FLT4, KDR

## NPC 18565
Genes: BDKRB1, BDKRB2

## amisulpride
Genes: DRD2, DRD3

## pyrimethamine
Genes: SLC47A1, SLC47A2

## nortriptyline
An organic tricyclic compound that is 10,11-dihydro-5H-dibenzo[a,d][7]annulene substituted by a 3-(methylamino)propylidene group at position 5. It is an active metabolite of amitriptyline. (Chemical Entities of Biological Interest Ontology, CHEBI_7640)
Genes: KCNJ10, KCNJ5, KCNJ6, SLC6A2, SLC6A4

## resiquimod
An imidazoquinoline that has formula C17H22N4O2. (Chemical Entities of Biological Interest Ontology, CHEBI_36706)
Genes: TLR7, TLR8

## 1-palmitoyl-lysophosphatidylcholine
Genes: GPR119

## SKF 89748
Genes: ADRA1D

## 2 4-epi-neodysiherbaine
Genes: GRIK1, GRIK2

